# Hypertrophy, Left Ventricular_Myocardial tissue_GSE2459

Organism: Homo sapiens
Source: Harmonizome dataset GEO Signatures of Differentially Expressed Genes for Diseases
Set type: disease perturbation
Association: gene-disease associations by differential expression of gene following disease perturbation
Measurement: gene expression by microarray

Increased expression (300):
ANKRD1, ACTA1, FBL, GNAI2, S100A13, UGP2, HTT, POLM, MFGE8, PNKD, CARHSP1, STAT5A, CYBC1, GSTO1, GAMT, SVIL, NRAP, GOLGA3, AP3B1, PSMD8, SOD3, NPDC1, NPPA, PABPC1, LIMA1,
PSMA5, HBEGF, DYNLL2, SYNGR1, GLTP, BAG2, IGF1R, SLC38A5, LY6G6D, DHX32, GOLGA4, CCN2, GLRX, EVX2, FBLN2, HAUS8, MYBPC3, CYP21A2, XIRP1, DCN, DYNLL1, BGN, PRNP, HSPBP1, TGFB1I1,
ANXA2, COL4A2, TNPO2, NHERF1, RNH1, CAVIN3, FIBP, CSF3, CD9, COL8A1, ARL6IP4, FADS1, MVP, GM2A, LRP1, HOXB7, MEMO1, BCAT1, AKR1A1, GRID1, ABHD16A, BTF3, GRWD1, CEP350, GPX3,
CKS2, PPA1, LUM, UCK2, SERPINE1, ITGB5, C11orf42, INPP4A, KLF3, IL6ST, CTSD, MFAP5, TNIP1, PCOLCE, CSAD, TGM2, CLIP1, MAN2A1, LARS1, DQX1, HCN3, CTRB2, SQSTM1, GRB10, PRKAR1B,
H3C7, TSPO, PTPRN, ANXA3, ASS1, SLMAP, PCSK6, MIIP, LGALS1, ACOT9, GNAO1, EIF3A, ETF1, EDEM3, FEZ2, TRIM41, ZYG11B, DDX21, NSA2, LRRC59, IL1R2, CSNK2A2, UBQLN4, PRELID3B, SMARCB1,
F2R, RFNG, MKNK2, TSSC4, SOCS5, NFE2L1, ZBTB35, BHMT, AOPEP, CEBPZ, DPM1, CFAP107, AIMP2, OSBP, GAB2, SPCS1, ADPRH, DPF2, ESD, TSPYL1, POSTN, EEF1A2, MCRS1, PFKL, TUBB,
ABI1, TUBB2A, ATP6V1B2, ZMYM4, INTS4, CAB39, CDV3, CHTF8, RASIP1, RHOA, UBE2H, CKB, SBDS, KRT35, TPRG1L, GPLD1, PGM1, SERPING1, GUCA2B, SLC50A1, TAX1BP3, PEX14, RBP1, PHF23, PSMD4,
TXNDC5, HSPA4L, NADK, NAE1, RPL3, MYO9A, HIC1, PPIA, EIF4G3, COL1A2, CDK11A, NR1I3, TWF2, RBM18, COL1A1, CUL3, LHB, CTSK, POMP, CSNK1D, TLN1, BMP6, GFER, ZNF622, PDLIM1,
PRPF6, BMPR2, C5orf15, DHRSX, KIF5B, DCAF1, MYDGF, CD34, ACTC1, ACR, CIAPIN1, LOXL1, MAB21L2, BAK1, GABARAPL1, FAM32A, PGS1, TEX264, TLK2, TTC7B, EXOC4, TIMP3, PCBD2, PLEKHH1, WDR45,
TIGD5, NAA35, COL6A3, RNPEPL1, ERLIN1, BNIP3, JAK3, EHMT2, MYL1, ISCU, MRPL1, BAG3, BRAP, CPXM2, HDAC7, INPPL1, ZNF32, PDE4DIP, CDK5R1, PARD6G, PPP2R1A, GAPDH, PLAC8, TCF4, GJB5,
LY9, DCTN3, FXYD1, ENTPD2, PRSS1, RAB33B, DNAJC5, ILK, SDR42E1, GSR, AKIRIN2, NUCLEOLIN, IGFBP6, NAP1L1, YAP1, COMT, NKIRAS1, ATP6V0B, GDI2, C2, CAPNS1, IRF1, ARPC3, FBLN1, PCYOX1,
ARF1, OSTF1, RPS6KA4, TFAP2A, CARS1, FSTL1, SUN2, BIK, EEF1A1, EIF4A2, PES1, EMP2, HCFC1R1, RAB6A, ATP1B2, RRP7A, RHOD, CCL22, SLC48A1, GRK5, LPP, RSU1, LARP1, TXNDC16, TP53INP2

Decreased expression (300):
ENO3, WNK2, COX7A1, SDHC, LAMA5, ANAPC13, NDUFA7, ELOC, APBB1, NDUFS6, KGD4, NIPSNAP2, KCNQ1, REEP5, RAX, AMZ2, GLRA1, CAMK2B, FMC1, ABCC5, UQCRC2, UQCRQ, NDUFA10, MLX, GMFG,
C12orf57, ENTPD4, IDH2, NDUFV1, NFU1, BRCA2, ACAA2, POU2F3, GSTK1, GSTM5, ECH1, RBM38, CD99L2, IPO11, FCHO1, EEIG1, B4GALT1, PHYH, CRAT, ZC3H3, MCEE, PXMP2, AUH, MRPL41, HOPX,
ERP29, CSNK2B, CLK3, CHAD, GAL, SDF2, MAP3K5, PRDX5, AGPAT1, SLC61A1, STAB1, ETFB, STAR, DBI, SEC61B, ALDH1L2, SMAGP, RANBP10, NDUFC1, TMEM14C, CA4, NDUFS3, HINT2, ECHS1, ATP5PO,
PLBD1, ANKH, VEGFB, UQCRC1, PHOSPHO1, DNAJC19, ACOT7, PFKM, XPA, BPIFA2, GAB1, HSD17B10, DDHD2, RGS3, YME1L1, CYC1, SRPK1, MARCHF6, IFNB1, TRAPPC1, TLE5, GET3, ADCY9, TXN2, AMH,
RAF1, TMEM70, ST3GAL1, IFT25, ASNS, PKIG, PPP6R3, HABP2, RAD23B, FBXW7, NUP85, F2RL2, KCNH2, FLCN, ITGA3, C6orf89, ALAD, OAT, ORC4, BLTP2, GRK2, MEP1B, GTF2I, SS18L2, SDHD,
MCRIP1, SLC4A3, MMP14, NUDT3, AKT1, SEZ6L, MRPL45, MYL2, SYT11, NDUFAB1, SNIP1, HADHB, CCDC93, STC2, COQ9, CAB39L, ERP44, VPS54, CYP2B6, PAK2, ISOC1, NDUFA9, COQ10A, RYK, STK24,
RPS2, NDUFA8, RAB3IL1, MAP1LC3A, RAG1, NDUFV2, EFNB3, CSNK1G2, OMP, CBFB, EIF4E, PPIF, ACYP2, RYR2, APOA1, RNF167, IL10RB, GALNT2, HTRA1, HDLBP, HMBS, FLT3, POLD2, SRSF9, VPS72,
LPL, ICA1, ECI1, UBN1, NEFL, ADCY6, SLC25A17, LGALS4, METTL8, DRAP1, PRUNE1, UBE2E3, WDR75, CDK7, EGFL8, PIAS2, GPN2, GHRHR, LMNB2, C3orf38, IL7R, USF2, EFNA1, ELP3, PC,
GNA11, NAGA, CCL1, NT5DC2, CHCHD3, MOB2, GPR12, GALNT4, NECAP1, LDHA, GATM, TUSC2, EIF3D, BAAT, MARK4, UQCRB, MYORG, VIM, DEAF1, MGLL, POLR2K, STARD7, SIPA1L2, ZHX1, SLC25A3,
IFT46, GPR132, C5AR1, ERAL1, CBX2, ST8SIA5, CKM, VAMP1, TSLIG2, TAF1C, CNOT3, ACADL, LSP1, CTNNBIP1, NDUFA3, PREPL, COX6A2, SRP54, TUBA4A, ACSM2A, SREBF1, IFT88, TNNI3, BAIAP2, NUDT1,
CA14, SRCAP, FEZ1, IGDCC3, ARL4D, RMND5A, PIGF, ACO2, ATP5PF, RNF141, LSM14B, MRAS, FABP5, NDUFA13, GRIA4, PDLIM4, PIK3CA, TARDBP, SUCLG1, FZD2, ATAD3A, CDK18, HSPD1, CCDC63, POT1,
IL17RA, SEC14L2, ERO1A, CYP2E1, HTR7, PSMA1, UPK3B, OXCT1, MDH1, LYST, HNRNPUL2, ANKRD10, DNAJC11, RDX, ANKRD11, ULK2, LALBA, CUL1, HBE1, ATAD1, CACNA1H, NUDCD3, PRRC1, EIF4ENIF1, TMEM37

Study: GSE2459
Link: http://www.ncbi.nlm.nih.gov/geo/query/acc.cgi?acc=GSE2459
